Organism: Homo sapiens
Source: Enrichr library GO Biological Process 2026
Set type: genes annotated to a Gene Ontology biological process
Resource: http://www.geneontology.org/

Genes (42):
- AADAT (aminoadipate aminotransferase)
- ALDH18A1 (aldehyde dehydrogenase 18 family member A1)
- ALDH5A1 (aldehyde dehydrogenase 5 family member A1)
- ALDH6A1 (aldehyde dehydrogenase 6 family member A1)
- ART4 (ADP-ribosyltransferase 4 (inactive) (Dombrock blood group))
- ASL (argininosuccinate lyase)
- ASPG (asparaginase)
- ASPNAT (aspartate N-acetyltransferase)
- BAAT (bile acid-CoA:amino acid N-acyltransferase)
- BPHL (biphenyl hydrolase like)
- CBS (cystathionine beta-synthase)
- CPS1 (carbamoyl-phosphate synthase 1)
- DAOA (D-amino acid oxidase activator)
- DDAH1 (dimethylarginine dimethylaminohydrolase 1)
- DDO (D-aspartate oxidase)
- DGLUCY (D-glutamate cyclase)
- DPEP1 (dipeptidase 1)
- FH (fumarate hydratase)
- GCLC (glutamate-cysteine ligase catalytic subunit)
- GCLM (glutamate-cysteine ligase modifier subunit)
- GGT1 (gamma-glutamyltransferase 1)
- GLUD2 (glutamate dehydrogenase 2)
- GLYAT (glycine-N-acyltransferase)
- GOT1 (glutamic-oxaloacetic transaminase 1)
- GOT2 (glutamic-oxaloacetic transaminase 2)
- KMO (kynurenine 3-monooxygenase)
- KYAT1 (kynurenine aminotransferase 1)
- KYAT3 (kynurenine aminotransferase 3)
- MARS1 (methionyl-tRNA synthetase 1)
- MMUT (methylmalonyl-CoA mutase)
- MTHFR (methylenetetrahydrofolate reductase)
- MTR (5-methyltetrahydrofolate-homocysteine methyltransferase)
- MTRR (5-methyltetrahydrofolate-homocysteine methyltransferase reductase)
- NAGS (N-acetylglutamate synthase)
- NOX4 (NADPH oxidase 4)
- RIMKLA (ribosomal modification protein rimK like family member A)
- RIMKLB (ribosomal modification protein rimK like family member B)
- SHMT1 (serine hydroxymethyltransferase 1)
- SHMT2 (serine hydroxymethyltransferase 2)
- SLC25A2 (solute carrier family 25 member 2)
- SLC39A8 (solute carrier family 39 member 8)
- TAT (tyrosine aminotransferase)

Gene list: Alpha-amino Acid Metabolic Process (GO:1901605)
